ARHGAP29
Homo sapiens, Harmonizome dataset Pathway Commons Protein-Protein Interactions

Rho GTPase activating protein 29.  (NCBI Entrez Gene Database, 9411)

Link: http://www.ncbi.nlm.nih.gov/gene/9411
Set type: interacting protein
Association: protein-protein associations from low-throughput or high-throughput protein-protein interaction data
Measurement: association by data aggregation

Genes (47):
- SYNCRIP (synaptotagmin binding cytoplasmic RNA interacting protein)
- WRN (WRN RecQ like helicase)
- RHOJ (ras homolog family member J)
- RAC3 (Rac family small GTPase 3)
- MAGEA11 (MAGE family member A11)
- RAP2A (RAP2A, member of RAS oncogene family)
- CHCHD2 (coiled-coil-helix-coiled-coil-helix domain containing 2)
- NAT10 (N-acetyltransferase 10)
- HSPA1L (heat shock protein family A (Hsp70) member 1 like)
- RAC2 (Rac family small GTPase 2)
- RHOD (ras homolog family member D)
- CACNA1C (calcium voltage-gated channel subunit alpha1 C)
- CMYA5 (cardiomyopathy associated 5)
- MCF2L2 (MCF.2 cell line derived transforming sequence-like 2)
- YBX1 (Y-box binding protein 1)
- KDM1A (lysine demethylase 1A)
- RHOF (ras homolog family member F, filopodia associated)
- HSPD1 (heat shock protein family D (Hsp60) member 1)
- RHOG (ras homolog family member G)
- LAMA3 (laminin subunit alpha 3)
- RHOC (ras homolog family member C)
- RHOT1 (ras homolog family member T1)
- RHOB (ras homolog family member B)
- RHOBTB1 (Rho related BTB domain containing 1)
- KPNA2 (karyopherin subunit alpha 2)
- H2AC21 (H2A clustered histone 21)
- ELL3 (elongation factor for RNA polymerase II 3)
- RHOA (ras homolog family member A)
- USP9Y (ubiquitin specific peptidase 9 Y-linked)
- SIRT1 (sirtuin 1)
- HDAC2 (histone deacetylase 2)
- RHOH (ras homolog family member H)
- RHOBTB2 (Rho related BTB domain containing 2)
- AKT1 (AKT serine/threonine kinase 1)
- RHOT2 (ras homolog family member T2)
- ACACA (acetyl-CoA carboxylase alpha)
- RHOQ (ras homolog family member Q)
- KPNA3 (karyopherin subunit alpha 3)
- PTPN13 (protein tyrosine phosphatase non-receptor type 13)
- RHOU (ras homolog family member U)
- RHOV (ras homolog family member V)
- UBC (ubiquitin C)
- DYNC1H1 (dynein cytoplasmic 1 heavy chain 1)
- CDC42 (cell division cycle 42)
- HSPA5 (heat shock protein family A (Hsp70) member 5)
- DIAPH3 (diaphanous related formin 3)
- H2BC7 (H2B clustered histone 7)
